Organism: Mus musculus
Source: Gene Ontology annotations
Aspect: biological process
Evidence codes: IDA direct assay; IMP mutant phenotype; ISO sequence orthology

Genes annotated directly (2):
- Slc39a8 (solute carrier family 39 (metal ion transporter), member 8): involved in, IDA PMID:16638970
- Abcc2 (ATP-binding cassette, sub-family C member 2): acts upstream of or within, IMP (occurs in proximal straight tubule) PMID:24039982; IMP (occurs in renal tubule) PMID:25145654 | involved in, ISO

GO term: mercury ion transport
The directed movement of mercury (Hg) ions into, out of or within a cell, or between cells, by means of some agent such as a transporter or pore.
Identifier: GO:0015694
Synonyms: mercury transport
Parent terms: is a transition metal ion transport; is a monoatomic cation transmembrane transport; part of detoxification of mercury ion
